PD180471
Homo sapiens, Probes & Drugs

Targets (17):
- ADORA3 (adenosine A3 receptor): cellular pActivity 6.98
- GABRA1 (gamma-aminobutyric acid type A receptor subunit alpha1): biochemical pActivity 7.8
- GABRA2 (gamma-aminobutyric acid type A receptor subunit alpha2): biochemical pActivity 7.8
- GABRA3 (gamma-aminobutyric acid type A receptor subunit alpha3): biochemical pActivity 7.8
- GABRA4 (gamma-aminobutyric acid type A receptor subunit alpha4): biochemical pActivity 7.8
- GABRA5 (gamma-aminobutyric acid type A receptor subunit alpha5): biochemical pActivity 7.8
- GABRA6 (gamma-aminobutyric acid type A receptor subunit alpha6): biochemical pActivity 7.8
- GABRB1 (gamma-aminobutyric acid type A receptor subunit beta1): biochemical pActivity 7.8
- GABRB2 (gamma-aminobutyric acid type A receptor subunit beta2): biochemical pActivity 7.8
- GABRB3 (gamma-aminobutyric acid type A receptor subunit beta3): biochemical pActivity 7.8
- GABRD (gamma-aminobutyric acid type A receptor subunit delta): biochemical pActivity 7.8
- GABRE (gamma-aminobutyric acid type A receptor subunit epsilon): biochemical pActivity 7.8
- GABRG1 (gamma-aminobutyric acid type A receptor subunit gamma1): biochemical pActivity 7.8
- GABRG2 (gamma-aminobutyric acid type A receptor subunit gamma2): biochemical pActivity 7.8
- GABRG3 (gamma-aminobutyric acid type A receptor subunit gamma3): biochemical pActivity 7.8
- GABRP (gamma-aminobutyric acid type A receptor subunit pi): biochemical pActivity 7.8
- GABRQ (gamma-aminobutyric acid type A receptor subunit theta): biochemical pActivity 7.8
